Organism: Rattus norvegicus
Source: Gene Ontology annotations
Aspect: molecular function
Evidence codes: IBA biological aspect of ancestor; IDA direct assay; IEA electronic annotation; ISO sequence orthology; ISS sequence or structural similarity

Genes annotated directly (2):
- Idh3a: enables, IDA PMID:11237704; IEA; ISS; IBA; 1 more
- Idh3g: enables, ISS; ISO

GO term: isocitrate dehydrogenase (NAD+) activity
Catalysis of the reaction: isocitrate + NAD+ = 2-oxoglutarate + CO2 + NADH.
Identifier: GO:0004449
Synonyms: isocitrate dehydrogenase (NAD) activity; isocitrate:NAD+ oxidoreductase (decarboxylating); NAD dependent isocitrate dehydrogenase activity; NAD isocitrate dehydrogenase activity; NAD isocitric dehydrogenase activity; NAD-linked isocitrate dehydrogenase activity
Parent terms: is a isocitrate dehydrogenase [NAD(P)+] activity
